inflammatory response
Homo sapiens, miEAA, miRPathDB GO Biological process mature

microRNAs (19):
hsa-miR-199a-5p hsa-miR-126-3p hsa-miR-155-5p hsa-miR-22-3p hsa-miR-106a-5p hsa-miR-200a-3p hsa-miR-205-5p hsa-miR-128-1-5p hsa-miR-9-5p hsa-miR-125a-5p hsa-miR-451a hsa-miR-1181 hsa-miR-125b-5p hsa-miR-138-5p hsa-miR-18a-5p hsa-miR-146a-5p hsa-miR-223-3p hsa-miR-34a-5p hsa-miR-145-5p
